Organism: Saccharomyces cerevisiae S288C
Source: Gene Ontology annotations
Aspect: molecular function
Evidence codes: IEA electronic annotation

Genes annotated directly (1):
- DCG1 (Dcg1p): enables, IEA

Further genes annotated to more specific terms (1):
- SRY1 (threo-3-hydroxy-L-aspartate ammonia-lyase SRY1)

GO term: amino-acid racemase activity
Catalysis of the reaction: an L-amino acid = a D-amino acid.
Identifier: GO:0047661
Parent terms: is a racemase and epimerase activity, acting on amino acids and derivatives
Child terms with annotated genes: serine racemase activity (1)
